microRNA set: GPRC5B
Species: Homo sapiens
Database: miEAA, miRTarBase mature

microRNAs (42):
hsa-miR-1225-3p, hsa-miR-1233-5p, hsa-miR-1238-5p, hsa-miR-1343-5p, hsa-miR-2113, hsa-miR-212-5p, hsa-miR-218-5p, hsa-miR-3150a-3p, hsa-miR-3161, hsa-miR-3175, hsa-miR-3187-3p, hsa-miR-3926, hsa-miR-3943, hsa-miR-4300, hsa-miR-4435, hsa-miR-4481, hsa-miR-4523, hsa-miR-4667-5p, hsa-miR-4700-5p, hsa-miR-4701-5p, hsa-miR-4712-3p, hsa-miR-4731-5p, hsa-miR-4745-5p, hsa-miR-512-5p, hsa-miR-5189-3p,
hsa-miR-548s, hsa-miR-5589-5p, hsa-miR-5591-5p, hsa-miR-588, hsa-miR-6090, hsa-miR-636, hsa-miR-6726-5p, hsa-miR-6731-5p, hsa-miR-6763-5p, hsa-miR-6778-5p, hsa-miR-6825-5p, hsa-miR-6827-5p, hsa-miR-7854-3p, hsa-miR-8085, hsa-miR-8089, hsa-miR-920, hsa-miR-939-5p
